Organism: Aspergillus nidulans FGSC A4
Source: Gene Ontology annotations
Aspect: biological process
Evidence codes: IBA biological aspect of ancestor

Genes annotated directly (1):
- camA: involved in, IBA

Further genes annotated to more specific terms (5):
- ANIA_05451 (ubiquitin domain-containing protein DSK2)
- ANIA_06914 (EF-hand superfamily Ca2+-modulated protein)
- ANIA_11123 (uncharacterized protein)
- bimC
- cdc31 (centrin)

GO term: spindle pole body organization
A process that is carried out at the cellular level which results in the assembly, arrangement of constituent parts, or disassembly of the spindle pole body (SPB). The SPB is the microtubule organizing center in fungi, and is functionally homologous to the animal cell centrosome.
Identifier: GO:0051300
Synonyms: SPB organization; spindle pole body organisation
Parent terms: is a cell cycle process; is a microtubule organizing center organization
Child terms with annotated genes: spindle pole body duplication (4); spindle pole body separation (1); mitotic spindle pole body organization (1)
